Organism: Homo sapiens
Source: Harmonizome dataset NURSA Protein Complexes
Set type: protein complex
Association: protein-protein complex associations by identification of protein in complex recovered using IP-MS
Measurement: protein complex by immuno-precipitation followed by mass spectrometry

Genes (346):
ABCF1, ACTB, ACTC1, ACTG1, ACTG2, ACTN4, AFF4, AHCTF1, AHNAK, ALYREF, ARHGEF2, C4B, CAND1, CAPRIN1, CCAR2, CCT2, CCT3, CCT4, CDK9, CDSN, CHD4, CIRBP, CIT, CKAP5, CLASP1,
CLASP2, CLTC, CMAS, CNOT1, CNOT10, CNOT3, COPZ1, CPD, CSNK1A1, CTR9, DAP, DCD, DDB1, DDX17, DDX21, DDX23, DDX39A, DDX3X, DDX3Y, DDX46, DDX5, DDX50, DDX52, DHX15, DHX9,
DIAPH3, DIDO1, DNM2, DSG1, DSP, DYNC1H1, DYNC1I2, DYNC1LI1, DYNC1LI2, EBNA1BP2, EEF1A1, EEF1A2, EFTUD2, EIF2S1, EIF4A2, EIF4A3, ELAVL1, ELOA, EMG1, EPRS1, ESR1, EWSR1, EXOSC10, EXOSC6, EXOSC7,
EXOSC9, FASN, FGD1, FHL3, FIP1L1, FLNA, FNBP4, FUS, FYCO1, G3BP1, G3BP2, GATAD2A, GCN1, GLYR1, GSE1, GTF2H2C_2, GTF2H3, GTF2H4, GTF2I, GTF3C1, GTF3C2, GTF3C3, GTF3C4, GTF3C5, H1-1,
H1-10, H1-2, H1-3, H2BC10, HCFC1, HDAC1, HDAC2, HLTF, HMG20A, HMG20B, HNRNPA1, HNRNPA2B1, HNRNPA3, HNRNPAB, HNRNPD, HNRNPF, HNRNPK, HNRNPM, HNRNPR, HNRNPU, HRNR, HSP90AB1, HSPA1B, HSPA1L, HSPA2,
HSPA5, HSPA6, HSPA8, HSPA9, HSPB1, HSPD1, IFI16, ILF2, ILF3, INTS4, IQGAP1, JUP, KARS1, KDM1A, KHDRBS1, KIF18A, KIF23, KIFBP, KIFC1, L3MBTL3, LARS1, LEO1, LIG3, LMNA, LMNB1,
MARS1, MAST4, MATR3, MDC1, MED23, MED24, MED25, MED27, MED4, MEN1, MKI67, MLLT1, MORC2, MSH2, MSH6, MTA2, MYL6, NAB1, NAB2, NCOR1, NDRG1, NELFA, NELFB, NELFCD, NELFE,
NHP2, NOL4, NOL4L, NOLC1, NONO, NPM1, NUCLEOLIN, NUMA1, OAS3, PAF1, PARP1, PCBP1, PCBP2, PCBP3, PHF21A, PHF3, PHGDH, PLEKHA2, PNO1, POLDIP3, POLR1A, POLR2H, PPP1CC, PPP1R10, PPP2CB,
PRC1, PRDX1, PRKDC, PRMT5, PRPF19, PRPF3, PRPF40A, PRPF8, PRRC2C, PSPC1, PTBP1, PUF60, PWP2, QRICH1, RACGAP1, RANBP2, RARS1, RBBP7, RBM25, RBM39, RBMXL1, RCL1, RCOR1, RCOR3, RFC1,
RFC2, RFC3, RFC4, RFC5, RIF1, RNF40, RPL10A, RPL11, RPL12, RPL13, RPL14, RPL17P39, RPL18, RPL18A, RPL19, RPL21, RPL22, RPL23A, RPL24, RPL27, RPL29, RPL3, RPL35, RPL5, RPL7,
RPL7A, RPL8, RPLP0, RPLP1, RPLP2, RPS13, RPS14, RPS17, RPS18, RPS19, RPS2, RPS23, RPS24, RPS25, RPS27A, RPS3, RPS3A, RPS4X, RPS4Y1, RPS5, RPS6, RPS8, RPS9, RUVBL1, RUVBL2,
SAMD1, SART1, SCAF4, SEC16A, SEPTIN2, SEPTIN9, SETX, SF3B1, SF3B2, SF3B3, SFMBT1, SFPQ, SHTN1, SIN3A, SLTM, SMARCA4, SMARCA5, SMC1A, SMC3, SNAI1, SNRNP200, SNRPA, SNRPB2, SNRPD3, SNRPG,
SNRPN, SNX29, SPATS2, SPTBN1, SRP14, SRP68, SRP72, SYNCRIP, TARDBP, TBL3, TCOF1, TLE3, TLE5, TOP1, TOP2A, TOP2B, TPR, TRIM21, TRIP13, TRMT6, TRMT61A, TRRAP, TUBA1B, TUBA1C, TUBA3E,
TUBB, TUBB2A, TUBB2B, TUBB3, TUBB4B, TUBB6, TUBB7P, U2AF1, U2AF2, UBA52, UBAP2L, UBR5, USP19, USP39, VIM, WDR82, WRNIP1, XRCC6, ZMYND8, ZNF687, ZSWIM5

Gene set: BL4546 (HMG20B)
